GO term: actin binding
Organism: Xenopus laevis
Source: Gene Ontology annotations
Aspect: molecular function
Evidence codes: IDA direct assay; IEA electronic annotation; ISS sequence or structural similarity
Binding to monomeric or multimeric forms of actin, including actin filaments.
Identifier: GO:0003779
Parent terms: is a cytoskeletal protein binding
Child terms with annotated genes: actin monomer binding (5); actin filament binding (57)

Genes annotated directly (1):
- cgn.L (cingulin L homeolog): enables, IDA PMID:11042084

Genes annotated directly: enables, IEA (147):
- abl1.S (ABL proto-oncogene 1, non-receptor tyrosine kinase S homeolog)
- ablim1.S
- ablim2.L
- ablim3.L
- ablim3.S
- abra.L
- abra.S
- ankrd35.L (ankyrin repeat domain 35 L homeolog)
- ankrd35.S (ankyrin repeat domain 35 S homeolog)
- avil.L (advillin L homeolog)
- cald1.L (caldesmon 1 L homeolog)
- cald1.S (caldesmon 1 S homeolog)
- cap1.L
- cap1.S
- cap2.L
- cap2.S
- capzb.L
- capzb.S
- cfl1.L (cofilin 1 (non-muscle) L homeolog)
- cfl1.S (cofilin 1 (non-muscle) S homeolog)
- cfl2.L (cofilin 2 (non-muscle) L homeolog)
- cfl2.S (cofilin 2 (non-muscle) S homeolog)
- cnn1.S (calponin S homeolog)
- cnn2.L (calponin L homeolog)
- cnn2.S (calponin S homeolog)
- cnn3.L (calponin 3, acidic L homeolog)
- cnn3.S (calponin 3, acidic S homeolog)
- cobl.L (cordon-bleu WH2 repeat protein L homeolog)
- cobll1.S (cordon-bleu WH2 repeat protein like 1 S homeolog)
- cotl1.L (coactosin-like F-actin binding protein 1 L homeolog)
- cotl1.S (coactosin-like F-actin binding protein 1 S homeolog)
- daam1.L (dishevelled associated activator of morphogenesis 1 L homeolog)
- daam1.S (dishevelled associated activator of morphogenesis 1 S homeolog)
- daam2.S (dishevelled associated activator of morphogenesis 2 S homeolog)
- dbn1.L (drebrin 1 L homeolog)
- dbn1.S (drebrin 1 S homeolog)
- dbnl.L (drebrin like L homeolog)
- dbnl.S (drebrin like S homeolog)
- diaph1.L (diaphanous related formin 1 L homeolog)
- diaph2.L (diaphanous related formin 2 L homeolog)
- diaph3.L (diaphanous related formin 3 L homeolog)
- dmtn.L
- dmtn.S
- dstn.L
- dstn.S
- epb41.L (erythrocyte membrane protein band 4.1 L homeolog)
- epb41.S (erythrocyte membrane protein band 4.1 S homeolog)
- epb41l2.L (erythrocyte membrane protein band 4.1-like 2 L homeolog)
- epb41l3.L (erythrocyte membrane protein band 4.1-like 3 L homeolog)
- espn.L (espin L homeolog)
- espn.S (espin S homeolog)
- evl.L (Enah/Vasp-like L homeolog)
- evl.S (Enah/Vasp-like S homeolog)
- ezr.L (ezrin L homeolog)
- fmnl1.L (formin like 1 L homeolog)
- fmnl2.L (formin like 2 L homeolog)
- fmnl3.S (formin like 3 S homeolog)
- fscn1.S (fascin actin-bundling protein 1 S homeolog)
- gmfb.L (glia maturation factor, beta L homeolog)
- gmfg.S (glia maturation factor, gamma S homeolog)
- hip1.L (huntingtin interacting protein 1 L homeolog)
- hip1.S (huntingtin interacting protein 1 S homeolog)
- hip1r.L (huntingtin interacting protein 1 related L homeolog)
- hip1r.S (huntingtin interacting protein 1 related S homeolog)
- inf2.L (inverted formin, FH2 and WH2 domain containing L homeolog)
- inf2.S (inverted formin, FH2 and WH2 domain containing S homeolog)
- ipp.L (intracisternal A particle-promoted polypeptide L homeolog)
- jmy.L (junction mediating and regulatory protein, p53 cofactor L homeolog)
- limch1.L (LIM and calponin homology domains 1 L homeolog)
- limch1.S (LIM and calponin homology domains 1 S homeolog)
- lmo7.L (LIM domain 7 protein L homeolog)
- lmod1.S (leiomodin 1 S homeolog)
- lmod2.L (leiomodin 2 L homeolog)
- lmod2.S (leiomodin 2 S homeolog)
- lmod3.S (leiomodin 3 S homeolog)
- lsp1.L (lymphocyte specific protein 1 L homeolog)
- lsp1.S (lymphocyte specific protein 1 S homeolog)
- msn.L (moesin L homeolog)
- msn.S (moesin S homeolog)
- mtss1.2.L (metastasis suppressor 1, gene 2 L homeolog)
- mtss1.2.S (metastasis suppressor 1, gene 2 S homeolog)
- mtss1.L (metastasis suppressor 1, gene 1 L homeolog)
- mtss1.S (metastasis suppressor 1, gene 1 S homeolog)
- mtss2.L (MTSS I-BAR domain containing 2 L homeolog)
- mtss2.S (MTSS I-BAR domain containing 2 S homeolog)
- nf2.L (NF2, moesin-ezrin-radixin like (MERLIN) tumor suppressor L homeolog)
- nf2.S (NF2, moesin-ezrin-radixin like (MERLIN) tumor suppressor S homeolog)
- nrap.L (nebulin related anchoring protein L homeolog)
- parva.L (parvin alpha L homeolog)
- parva.S (parvin alpha S homeolog)
- parvb.S (parvin beta S homeolog)
- parvg.S (parvin gamma S homeolog)
- pfn1.L (profilin 1 L homeolog)
- pfn1.S (profilin 1 S homeolog)
- pfn2.L (profilin 2 L homeolog)
- pfn4.S (profilin family member 4 S homeolog)
- rai14.L (retinoic acid induced 14 L homeolog)
- rdx.S (radixin S homeolog)
- shroom2.L (shroom family member 2 L homeolog)
- spire1.L
- spire1.S
- spire2.L
- spire2.S
- sptb.L (spectrin beta, erythrocytic L homeolog)
- sptbn1.L (spectrin, beta, non-erythrocytic 1 L homeolog)
- sptbn2.L (spectrin, beta, non-erythrocytic 2 L homeolog)
- sptbn4.L (spectrin, beta, non-erythrocytic 4 L homeolog)
- ssh1.L (slingshot protein phosphatase 1 L homeolog)
- ssh2.L (slingshot protein phosphatase 2 L homeolog)
- ssh3.L (slingshot protein phosphatase 3 L homeolog)
- syne1.L (spectrin repeat containing, nuclear envelope 1 L homeolog)
- tln2.S (talin 2 S homeolog)
- tlnrd1.L (talin rod domain containing 1 L homeolog)
- tlnrd1.S (talin rod domain containing 1 S homeolog)
- tmem74b.S (transmembrane protein 74B S homeolog)
- twf1.L
- twf1.S
- twf2.L
- twf2.S
- uaca.L (uveal autoantigen with coiled-coil domains and ankyrin repeats L homeolog)
- uaca.S (uveal autoantigen with coiled-coil domains and ankyrin repeats S homeolog)
- vasp.L (vasodilator stimulated phosphoprotein L homeolog)
- vcl.S (vinculin S homeolog)
- vil1.L (villin 1 L homeolog)
- vil1.S (villin 1 S homeolog)
- vill.L (villin like L homeolog)
- vill.S (villin like S homeolog)
- was.L
- was.S
- wasf1.L (WASP family member 1 L homeolog)
- wasf1.S (WASP family member 1 S homeolog)
- wasf2.L (WAS protein family member 2 L homeolog)
- wasf2.S (WAS protein family member 2 S homeolog)
- wasf3.L (WAS protein family member 3 L homeolog)
- wasf3.S (WAS protein family member 3 S homeolog)
- wasl.L
- wasl.S
- wasll.L (neural Wiskott-Aldrich syndrome protein-like L homeolog)
- wasll.S (neural Wiskott-Aldrich syndrome protein-like S homeolog)
- whamm.L
- wipf1.L (WAS/WASL interacting protein family member 1 L homeolog)
- wipf1.S (WAS/WASL interacting protein family member 1 S homeolog)
- wipf2.L (WAS/WASL interacting protein family member 2 L homeolog)
- wipf2.S (WAS/WASL interacting protein family member 2 S homeolog)
- xirp1.L
- xirp2.L
- xirp2.S

Genes annotated directly: enables, ISS; IEA (4):
phactr4.S, fscn1.L, shroom3.L, phactr4.L

Genes annotated directly: enables, ISS (6):
- wdr1.S (WD repeat domain 1 S homeolog)
- myo19.S (myosin XIX S homeolog)
- mrtfa.S (myocardin related transcription factor A S homeolog)
- wdr1.L (WD repeat domain 1 L homeolog)
- ppp1r42.L (protein phosphatase 1 regulatory subunit 42 L homeolog)
- phactr1.S

Further genes annotated to more specific terms (39):
- myh9.S (myosin heavy chain 9 S homeolog)
- myh11.L (myosin heavy chain 11 L homeolog)
- ctnna2.L (catenin alpha 2 L homeolog)
- tmsb4x.L (thymosin beta 4 X-linked L homeolog)
- myo6.L (myosin VI L homeolog)
- lcp1.L (lymphocyte cytosolic protein 1 (L-plastin) L homeolog)
- flnc.L (filamin C L homeolog)
- cobll1.L (cordon-bleu WH2 repeat protein like 1 L homeolog)
- lcp1.S (lymphocyte cytosolic protein 1 (L-plastin) S homeolog)
- flnb.L (filamin B L homeolog)
- myh6.S (myosin, heavy chain 6, cardiac muscle, alpha S homeolog)
- pls1.S (plastin 1 S homeolog)
- flnc.S (filamin C S homeolog)
- capg.L
- flii.S
- myh10.S (myosin, heavy chain 10, non-muscle S homeolog)
- shroom4.L (shroom family member 4 L homeolog)
- pls3.L (plastin 3 L homeolog)
- myh1.L (myosin, heavy chain 1, skeletal muscle, adult L homeolog)
- shroom1.L (shroom family member 1 L homeolog)
- myo6.S (myosin VI S homeolog)
- ctnna1.S (catenin alpha 1 S homeolog)
- ctnna2.S (catenin alpha 2 S homeolog)
- myh6.L (myosin, heavy chain 6, cardiac muscle, alpha L homeolog)
- tpm1.L (tropomyosin 1 L homeolog)
- myh3.S (myosin, heavy chain 3, skeletal muscle, embryonic S homeolog)
- myh9.L (myosin heavy chain 9 L homeolog)
- ctnnal1.S (catenin alpha-like 1 S homeolog)
- flii.L
- ctnna1.L (catenin alpha 1 L homeolog)
- myh15.L (myosin heavy chain 15 L homeolog)
- scin.L (scinderin L homeolog)
- fscn2.S (fascin actin-bundling protein 2, retinal S homeolog)
- gsn.S (gelsolin S homeolog)
- myh11.S (myosin heavy chain 11 S homeolog)
- myh13.S (myosin, heavy chain 13, skeletal muscle S homeolog)
- gsn.L (gelsolin L homeolog)
- fscn2.L (fascin actin-bundling protein 2, retinal L homeolog)
- pls1.L (plastin 1 L homeolog)
